Organism: Mus musculus
Source: Alliance of Genome Resources disease annotations
Evidence codes: TAS traceable author statement

Associated genes (1):
- Kit (Kit proto-oncogene receptor tyrosine kinase): implicated, TAS (Kit<W>) PMID:14869351; TAS PMID:14869351; TAS (Kit<W-v>) PMID:14869351

Further genes annotated to more specific terms (12):
- Rhag (Rh associated glycoprotein)
- Cblif (cobalamin binding intrinsic factor)
- Slc19a2 (solute carrier family 19 (thiamine transporter), member 2)
- Rps14 (ribosomal protein S14)
- Amn (amnionless)
- Mthfd1 (methylenetetrahydrofolate dehydrogenase (NADP+ dependent), methenyltetrahydrofolate cyclohydrolase, formyltetrahydrofolate synthase)
- Tcn2 (transcobalamin 2)
- Slc19a3 (solute carrier family 19, member 3)
- Slc19a1 (solute carrier family 19 (folate transporter), member 1)
- Mtrr (5-methyltetrahydrofolate-homocysteine methyltransferase reductase)
- Klf1 (Kruppel-like transcription factor 1 (erythroid))
- Dhfr (dihydrofolate reductase)

Disease: macrocytic anemia
An anemia that is characterized by the production of abnormally large red blood cells and mean corpuscular volume (MCV) (more than 100 fL).
Identifier: DOID:2361
Synonyms: macrocytic anaemia; macrocytic anemias
Parent terms: is a anemia
Child terms with annotated genes: chromosome 5q deletion syndrome (2); overhydrated hereditary stomatocytosis (1); megaloblastic anemia (9)
